Organism: Drosophila melanogaster
Source: FlyEnrichr library GO Biological Process GeneRIF
Set type: genes linked to the term through PubMed papers that mention both

Genes (18):
Rok, N, Rala, pav, sau, tum, Synd, Rab1, Pkn, neb, gukh, sti, dlg1, Rop, feo, sds22, aPKC, chb

Gene list: cleavage furrow formation (GO:0036089)
